Segmental dystonia
Homo sapiens, DisGeNET, all sources

UMLS: C1997740
Class: Disease or Syndrome

Score below 0.1, mostly text-mined (15):
TOR1A, THAP1, BDNF, GNAL, LY6E, ATXN3, ATXN2, PRKRA, SGCE, TUBB3, TUBB4A, ARSG, TOR1B, DYT13, PRRT2
